Organism: Homo sapiens
Source: miEAA, GO Annotations indirect mature

microRNAs (1):
- hsa-miR-335-5p

microRNA set: meiotic DNA double-strand break processing (GO:0000706)
